Organism: Homo sapiens
Source: Enrichr library Achilles fitness
Set type: genes whose shRNA knockdown changes the fitness of a cancer cell line more than in other lines
Resource: http://www.broadinstitute.org/achilles

Fitness increased (110):
- SIAH3 (siah E3 ubiquitin protein ligase family member 3)
- BCR (BCR activator of RhoGEF and GTPase)
- INKA2 (inka box actin regulator 2)
- OXCT1 (3-oxoacid CoA-transferase 1)
- NQO1 (NAD(P)H quinone dehydrogenase 1)
- MICAL2 (microtubule associated monooxygenase, calponin and LIM domain containing 2)
- SLC33A1 (solute carrier family 33 member 1)
- TAOK1 (TAO kinase 1)
- NR5A1 (nuclear receptor subfamily 5 group A member 1)
- POLR3G (RNA polymerase III subunit G)
- PIR (pirin)
- BPY2B (basic charge Y-linked 2B)
- SLC4A5 (solute carrier family 4 member 5)
- TNPO3 (transportin 3)
- BRCC3 (BRCA1/BRCA2-containing complex subunit 3)
- EDAR (ectodysplasin A receptor)
- NUDT10 (nudix hydrolase 10)
- ZNF619 (zinc finger protein 619)
- AFF1 (ALF transcription elongation factor 1)
- RLF (RLF zinc finger)
- RSAD1 (radical S-adenosyl methionine domain containing 1)
- CBFB (core-binding factor subunit beta)
- ZNF345 (zinc finger protein 345)
- SLC10A1 (solute carrier family 10 member 1)
- CHML (CHM like Rab escort protein)
- RASGEF1C (RasGEF domain family member 1C)
- SUB1 (SUB1 regulator of transcription)
- BPY2C (basic charge Y-linked 2C)
- FER (FER tyrosine kinase)
- FGD5 (FYVE, RhoGEF and PH domain containing 5)
- ATP8B1 (ATPase phospholipid transporting 8B1)
- ZSCAN32 (zinc finger and SCAN domain containing 32)
- LDHB (lactate dehydrogenase B)
- OR3A2 (olfactory receptor family 3 subfamily A member 2)
- OR2G3 (olfactory receptor family 2 subfamily G member 3)
- GRIK3 (glutamate ionotropic receptor kainate type subunit 3)
- KLK1 (kallikrein 1)
- IL1B (interleukin 1 beta)
- LRP12 (LDL receptor related protein 12)
- ADAMTS3 (ADAM metallopeptidase with thrombospondin type 1 motif 3)
- FBXO24 (F-box protein 24)
- ACHE (acetylcholinesterase (Yt blood group))
- MAPT (microtubule associated protein tau)
- ANGPT2 (angiopoietin 2)
- RSPRY1 (ring finger and SPRY domain containing 1)
- OSR1 (odd-skipped related transcription factor 1)
- BPY2 (basic charge Y-linked 2)
- MOB3A (MOB kinase activator 3A)
- ZKSCAN4 (zinc finger with KRAB and SCAN domains 4)
- ATP6V0A1 (ATPase H+ transporting V0 subunit a1)
- USP49 (ubiquitin specific peptidase 49)
- NLGN1 (neuroligin 1)
- PPP4R1 (protein phosphatase 4 regulatory subunit 1)
- H4C16 (H4 histone 16)
- PPM1D (protein phosphatase, Mg2+/Mn2+ dependent 1D)
- RWDD2A (RWD domain containing 2A)
- PDE11A (phosphodiesterase 11A)
- CBFA2T3 (CBFA2/RUNX1 partner transcriptional co-repressor 3)
- KAT6A (lysine acetyltransferase 6A)
- PTCH1 (patched 1)
- OR1N2 (olfactory receptor family 1 subfamily N member 2)
- CD99 (CD99 molecule (Xg blood group))
- TMEM9 (transmembrane protein 9)
- ENTPD5 (ectonucleoside triphosphate diphosphohydrolase 5)
- GTF2I (general transcription factor IIi)
- IL22 (interleukin 22)
- DNAJC6 (DnaJ heat shock protein family (Hsp40) member C6)
- ZEB2 (zinc finger E-box binding homeobox 2)
- KAT2B (lysine acetyltransferase 2B)
- EP300 (EP300 lysine acetyltransferase)
- PSIP1 (PC4 and SRSF1 interacting protein 1)
- CEACAM6 (CEA cell adhesion molecule 6)
- NUDT9 (nudix hydrolase 9)
- ZSCAN31 (zinc finger and SCAN domain containing 31)
- ADAMTS18 (ADAM metallopeptidase with thrombospondin type 1 motif 18)
- GNPTAB (N-acetylglucosamine-1-phosphate transferase subunits alpha and beta)
- FIP1L1 (factor interacting with PAPOLA and CPSF1)
- GALNT6 (polypeptide N-acetylgalactosaminyltransferase 6)
- ITGA6 (integrin subunit alpha 6)
- CHI3L1 (chitinase 3 like 1)
- EPCAM (epithelial cell adhesion molecule)
- ADORA1 (adenosine A1 receptor)
- GLP2R (glucagon like peptide 2 receptor)
- URI1 (URI1 prefoldin like chaperone)
- NPTN (neuroplastin)
- LYPLA1 (lysophospholipase 1)
- MYBL2 (MYB proto-oncogene like 2)
- NAALAD2 (N-acetylated alpha-linked acidic dipeptidase 2)
- PCDHB9 (protocadherin beta 9)
- ANK3 (ankyrin 3)
- FKBP9P1 (FKBP prolyl isomerase 9 pseudogene 1)
- IGFBP1 (insulin like growth factor binding protein 1)
- HOXB8 (homeobox B8)
- PGRMC2 (progesterone receptor membrane component 2)
- SEC23A (SEC23 homolog A, COPII component)
- ACKR5 (atypical chemokine receptor 5)
- VPS37A (VPS37A subunit of ESCRT-I)
- PBX1 (PBX homeobox 1)
- UBE2L3 (ubiquitin conjugating enzyme E2 L3)
- GFPT2 (glutamine--fructose-6-phosphate transaminase 2)
- ZNF433 (zinc finger protein 433)
- CCNC (cyclin C)
- CCT5 (chaperonin containing TCP1 subunit 5)
- NUDT11 (nudix hydrolase 11)
- NR2F6 (nuclear receptor subfamily 2 group F member 6)
- CAPN7 (calpain 7)
- IP6K3 (inositol hexakisphosphate kinase 3)
- DDX50 (DExD-box helicase 50)
- IGF2R (insulin like growth factor 2 receptor)
- PTS (6-pyruvoyltetrahydropterin synthase)

Fitness decreased (197):
TUBB4B DEFB1 RPAP1 SHC4 DNAJA3 RFC2 UBE2I ST13P4 ICAM5 NINJ2 CLNS1A OGFOD2 DDIT4 NME7 RAB11FIP5 RAB10 IK GPR146 LARS1 RBM47 ZNF257 LOC728554 RPS25 IRF6 TFG
GUSBP15 OAZ1 ARAP3 ATP5F1D RND3 PTGFR ATP6V1G2-DDX39B GUSBP9 HRK DAG1 XYLT2 MRRF ZNF737 ADK TEAD1 VPS26A ZNF573 UBA52 VPS28 FAU ADCY2 SLC16A4 SLC5A11 RPP25 HIF1A
TWIST1 PCDHGA5 IRS2 NKX2-5 MYCBP2 CYBRD1 FBXW11 ACTB UBL7 ATP5PO AP2S1 GUSBP4 COPE SLC30A8 NSMCE1 RAB36 LOC390877 CALML4 RGS9 UBXN6 FOXB1 OXSM PKM RHO POU5F1B
DDX39B SEM1 CTNNB1 PDCD1 HOXA4 NEK2 PFAS ADPRHL1 EZR ZNF454 PTGS2 FFAR3 PAN2 MED30 NUP205 RHOV GPR27 IGF2 H2AC6 INHBA FBXO21 HBE1 GTPBP4 CDH3 DELEC1
MYH9 RAN PEBP4 PAK2 LPAR2 FBN2 SIRPA DLX1 AGAP3 PLCB3 OGFR SLC7A1 MCTS1 HOXA9 STEAP3 ABCB7 GCLM LOC100653061 RAB14 NAPG F11R SLC16A8 PAX8 EID2 LIMK2
MED1 GPR31 TBL3 MTCH2 CYP2W1 NUTF2 CRYAA TBC1D9B KCNA6 CUL1 KCNJ9 RHOG HNRNPM DHX30 CLDN14 TAS2R42 GSTP1 CYB561 MKX EIF3J ZCCHC13 GLYR1 EVPL ECEL1 PSMA4
STX4 ANOS1 APLP1 THOC3 GUSBP2 SLA2 OGDH CX3CR1 CACNA2D4 ATP5F1C SNRPD1 EIF2B3 PTP4A2 SRP19 TRIM49 GPS1 PCBP1 HIC1 PTPN11 POU2F2 POU5F1 POLR2G MUSK RAB34 MUCL3
RYR2 MAP2K3 RPH3A GRHL2 ATP6V1B2 PSMC2 AGTR1 ACR CCL26 PPP1R12A SCN2A ZFP36L1 SMA4 WDR18 SOX4 CSNK1G3 RNF138 FGF3 KRR1 GUSBP3 AKT1 NDC1

Gene list: JHESOAD1-oesophagus
